# Meckel Diverticulum

Organism: Homo sapiens
Source: Harmonizome dataset DisGeNET Gene-Disease Associations
Set type: disease
Association: gene-disease associations curated from genetic association studies
Measurement: genetic association by data aggregation from genome-wide association and other genetic association studies

Genes (63):
- ACSL4 (acyl-CoA synthetase long chain family member 4)
- AGTR2 (angiotensin II receptor type 2)
- ALG13 (ALG13 UDP-N-acetylglucosaminyltransferase subunit)
- ARHGEF6 (Rac/Cdc42 guanine nucleotide exchange factor 6)
- ARX (aristaless related homeobox)
- BRCA1 (BRCA1 DNA repair associated)
- BRCA2 (BRCA2 DNA repair associated)
- BRIP1 (BRCA1 interacting DNA helicase 1)
- CLCN4 (Cl-/H+ antiporter 4)
- CNKSR2 (connector enhancer of kinase suppressor of Ras 2)
- DLG3 (discs large MAGUK scaffold protein 3)
- DMD (dystrophin)
- ELK3 (ETS transcription factor ELK3)
- EPHB1 (EPH receptor B1)
- ERCC4 (ERCC excision repair 4, endonuclease catalytic subunit)
- FANCA (FA complementation group A)
- FANCB (FA complementation group B)
- FANCC (FA complementation group C)
- FANCD2 (FA complementation group D2)
- FANCE (FA complementation group E)
- FANCF (FA complementation group F)
- FANCG (FA complementation group G)
- FANCI (FA complementation group I)
- FANCL (FA complementation group L)
- FANCM (FA complementation group M)
- FGFR1 (fibroblast growth factor receptor 1)
- FOXF1 (forkhead box F1)
- FRMPD4 (FERM and PDZ domain containing 4)
- FTSJ1 (FtsJ RNA 2'-O-methyltransferase 1)
- GAST (gastrin)
- GDI1 (GDP dissociation inhibitor 1)
- GPC3 (glypican 3)
- GPC4 (glypican 4)
- HCFC1 (host cell factor C1)
- IL1RAPL1 (interleukin 1 receptor accessory protein like 1)
- IQSEC2 (IQ motif and Sec7 domain ArfGEF 2)
- MAD2L2 (mitotic arrest deficient 2 like 2)
- MECP2 (methyl-CpG binding protein 2)
- MED12 (mediator complex subunit 12)
- MID2 (midline 2)
- PAK3 (p21 (RAC1) activated kinase 3)
- PALB2 (partner and localizer of BRCA2)
- PTCHD1 (patched domain containing 1)
- RAB39B (RAB39B, member RAS oncogene family)
- RAD51 (RAD51 recombinase)
- RAD51C (RAD51 paralog C)
- RBM8A (RNA binding motif protein 8A)
- RFWD3 (ring finger and WD repeat domain 3)
- RPS6KA3 (ribosomal protein S6 kinase A3)
- SLC6A2 (solute carrier family 6 member 2)
- SLC9A7 (solute carrier family 9 member A7)
- SLX4 (SLX4 structure-specific endonuclease subunit)
- STEEP1 (STING1 ER exit protein 1)
- SYP (synaptophysin)
- TSPAN7 (tetraspanin 7)
- UBE2T (ubiquitin conjugating enzyme E2 T)
- UPF3B (UPF3B regulator of nonsense mediated mRNA decay)
- USP27X (ubiquitin specific peptidase 27 X-linked)
- USP9X (ubiquitin specific peptidase 9 X-linked)
- XRCC2 (X-ray repair cross complementing 2)
- ZNF41 (zinc finger protein 41)
- ZNF711 (ZFX family zinc finger ZNF711)
- ZNF81 (zinc finger protein 81)

Link: https://www.disgenet.org/browser/0/1/0/C0025037
